# Ncoa1 (nuclear receptor coactivator 1)

Organism: Mus musculus
Source: TFLink, small- and large-scale evidence

Targets (45):
Usp17le, Usp3, Mapk8ip3, Ckap5, Ngly1, Skp1, Twist1, Cdkn1a, Nfkbia, Oxsm, Rpgrip1l, Senp6, Hnrnpr, Mef2c, Rnls, Slc10a7, Itga5, Ar, Chmp3, Zmynd11, Ube2i, Ythdf2, Macf1, Evi5, Eif4h,
Mbd5, Dnajb4, Mt-Cyb, Mff, Esr1, Fto, Smarce1, Tcf12, Ahcyl1, Ino80d, Zic4, Tyw5, Psat1, Hnrnpa0, Sdhaf2, Adipoq, Zfp326, Kdm1a, Scrt1, Gata4
